# respiratory chain complex I

Organism: Bos taurus
Source: Gene Ontology annotations
Aspect: cellular component
Evidence codes: IBA biological aspect of ancestor; IDA direct assay; IEA electronic annotation; ISS sequence or structural similarity

Respiratory chain complex I is an enzyme of the respiratory chain. It consists of several polypeptide chains and is L-shaped, with a horizontal arm lying in the membrane and a vertical arm that projects into the matrix. The electrons of NADH enter the chain at this complex.

Genes annotated directly (46):
- A0A3Q1LFL6: part of, IEA; IBA
- F1MFF5: part of, IEA; IBA
- LOC101906178 (NADH dehydrogenase [ubiquinone] 1 alpha subcomplex subunit 12): part of, IEA; IBA
- MT-ND1: part of, IDA PMID:10852722; IBA
- MT-ND5: part of, IDA PMID:10852722; IBA
- ND2 (NADH dehydrogenase subunit 2): part of, IDA PMID:10852722; IBA; IEA
- ND3 (NADH dehydrogenase subunit 3): part of, IDA PMID:10852722; IBA; IEA
- ND4 (NADH dehydrogenase subunit 4): part of, IDA PMID:10852722; IBA; IEA
- ND4L (NADH dehydrogenase subunit 4L): part of, IDA PMID:10852722; IBA; IEA
- NDUFA1 (NADH:ubiquinone oxidoreductase subunit A1): part of, IDA PMID:18721790; IBA
- NDUFA10 (NADH:ubiquinone oxidoreductase subunit A10): part of, IDA PMID:10852722; IDA PMID:18721790; IEA; IBA
- NDUFA11 (NADH:ubiquinone oxidoreductase subunit A11): part of, IEA; ISS; IBA
- NDUFA12 (NADH:ubiquinone oxidoreductase subunit A12): part of, IDA PMID:18721790; IEA; IBA
- NDUFA13 (NADH:ubiquinone oxidoreductase subunit A13): part of, IDA PMID:11522775; IDA PMID:18721790; IBA; IEA
- NDUFA2 (NADH:ubiquinone oxidoreductase subunit A2): part of, IDA PMID:10852722; IDA PMID:18721790; ISS; IBA; 1 more
- NDUFA3 (NADH:ubiquinone oxidoreductase subunit A3): part of, IDA PMID:18721790; IEA; IBA
- NDUFA5 (NADH:ubiquinone oxidoreductase subunit A5): part of, IDA PMID:10852722; IDA PMID:18721790; IBA; IEA
- NDUFA6 (NADH:ubiquinone oxidoreductase subunit A6): part of, IDA PMID:10852722; IDA PMID:18721790; IEA; IBA
- NDUFA7 (NADH:ubiquinone oxidoreductase subunit A7): part of, IDA PMID:10852722; IDA PMID:18721790; IBA
- NDUFA8 (NADH:ubiquinone oxidoreductase subunit A8): part of, IDA PMID:18721790; IEA; IBA
- NDUFA9 (NADH:ubiquinone oxidoreductase subunit A9): part of, IDA PMID:10852722; IDA PMID:18721790; IEA
- NDUFAB1 (NADH:ubiquinone oxidoreductase subunit AB1): part of, IDA PMID:10852722; IDA PMID:18721790; IDA PMID:1907568; IBA; 1 more
- NDUFB1 (NADH:ubiquinone oxidoreductase subunit B1): part of, IDA PMID:10852722; IDA PMID:18721790; IBA
- NDUFB10 (NADH:ubiquinone oxidoreductase subunit B10): part of, IDA PMID:10852722; IDA PMID:18721790; IBA; IEA
- NDUFB11 (NADH:ubiquinone oxidoreductase subunit B11): part of, IDA PMID:18721790; IBA; IEA
- NDUFB2 (NADH:ubiquinone oxidoreductase subunit B2): part of, IDA PMID:10852722; IDA PMID:18721790; IEA; IBA
- NDUFB3 (NADH:ubiquinone oxidoreductase subunit B3): part of, IDA PMID:18721790; IEA; IBA
- NDUFB4 (NADH:ubiquinone oxidoreductase subunit B4): part of, IDA PMID:10852722; IDA PMID:18721790; IBA
- NDUFB5 (NADH:ubiquinone oxidoreductase subunit B5): part of, IDA PMID:10852722; IDA PMID:18721790; IBA; IEA
- NDUFB6 (NADH:ubiquinone oxidoreductase subunit B6): part of, IDA PMID:10852722; IDA PMID:18721790; IEA; IBA
- NDUFB7 (NADH:ubiquinone oxidoreductase subunit B7): part of, IDA PMID:10852722; IDA PMID:18721790; IBA; IEA
- NDUFB8 (NADH:ubiquinone oxidoreductase subunit B8): part of, IDA PMID:10852722; IDA PMID:18721790; IBA
- NDUFB9 (NADH:ubiquinone oxidoreductase subunit B9): part of, IDA PMID:10852722; IDA PMID:18721790; IBA
- NDUFC1 (NADH:ubiquinone oxidoreductase subunit C1): part of, IDA PMID:10852722; IDA PMID:18721790; IEA; IBA
- NDUFC2 (NADH:ubiquinone oxidoreductase subunit C2): part of, IDA PMID:18721790; IBA; IEA
- NDUFS1 (NADH:ubiquinone oxidoreductase core subunit S1): part of, IDA PMID:10852722; IDA PMID:18721790; ISS; IBA; 1 more
- NDUFS2 (NADH:ubiquinone oxidoreductase core subunit S2): part of, IDA PMID:10852722; IDA PMID:18721790; ISS; IBA; 1 more
- NDUFS3 (NADH:ubiquinone oxidoreductase core subunit S3): part of, IDA PMID:10852722; IDA PMID:18721790; IBA; IEA; 1 more
- NDUFS4 (NADH:ubiquinone oxidoreductase subunit S4): part of, IDA PMID:10852722; IDA PMID:18721790; ISS; IBA; 1 more
- NDUFS5 (NADH:ubiquinone oxidoreductase subunit S5): part of, IDA PMID:10852722; IDA PMID:18721790; IBA; IEA
- NDUFS6 (NADH:ubiquinone oxidoreductase subunit S6): part of, IDA PMID:18721790; IBA; IEA
- NDUFS7 (NADH:ubiquinone oxidoreductase core subunit S7): part of, IDA PMID:10852722; IDA PMID:18721790; ISS; IBA
- NDUFS8 (NADH:ubiquinone oxidoreductase core subunit S8): part of, IDA PMID:10852722; IDA PMID:18721790; IBA
- NDUFV1 (NADH:ubiquinone oxidoreductase core subunit V1): part of, IDA PMID:10852722; IDA PMID:18721790; IDA PMID:27509854; IBA; 1 more
- NDUFV2 (NADH:ubiquinone oxidoreductase core subunit V2): part of, IDA PMID:10852722; IDA PMID:18721790; IDA PMID:27509854; IEA; 1 more
- NDUFV3 (NADH:ubiquinone oxidoreductase subunit V3): part of, IDA PMID:18721790; IEA; IBA

Genes annotated directly: part of, IBA (4):
- E1BMY1
- LOC101904690 (NADH dehydrogenase [ubiquinone] 1 alpha subcomplex subunit 1-like)
- LOC132343315 (NADH dehydrogenase [ubiquinone] 1 beta subcomplex subunit 1-like)
- ND1 (NADH dehydrogenase subunit 1)

Genes annotated directly: part of, IBA; IEA (4):
A0A3Q1MQG7, G3MZ04, F1MB80, ND5

Genes annotated directly: part of, IEA (5):
A0AAA9SEY3, A0AAA9TSU6, A0ABI0P6Y4, ND6, NDUFAF2

Identifier: GO:0045271
Synonyms: NADH dehydrogenase (ubiquinone) complex; NADH dehydrogenase complex (ubiquinone); NADH-Q oxidoreductase complex
Parent terms: is a NADH dehydrogenase complex; is a respiratory chain complex; is a transmembrane transporter complex
